Organism: Mus musculus
Source: Enrichr library TargetScan microRNA 2017
Set type: predicted targets of a microRNA
Resource: http://www.targetscan.org/

Genes (1977):
Egflam Rap2c Ccny Bdp1 Tigit SSX2B Cul3 Arid5b Cep68 Kncn Casz1 Rab17 Nhs Med13l Foxp1 Kcna4 Cnot4 Git2 Ankrd29 Adcyap1r1 Gabrb2 Khsrp Itih4 Septin7 Dusp29
Gpt2 Lclat1 Herc2 Hdx Efna5 Fcho2 Rtkn2 En2 Crtap Hadhb Fam234b Amer1 Ammecr1l Alx4 Cog6 Ribc1 Rfx7 Pdp1 Pxmp4 Tom1l1 Usp51 Sema7a Gzf1 Fndc3b Rnf170
Socs2 Clec4n Scn1a Arfgap3 Pold3 S1pr1 Btla Kctd7 Oaf Rassf6 Itch Fam169a Trim2 Erbb4 Mtmr3 Ccdc50 Mtpn Plekhh2 Ppp1r3c Tmeff1 Epm2a Exosc3 Klhl5 Sp1 Adam22
Six3 Csn3 Rcvrn Skap2 Pkhd1 Nanos2 Rsph4a Afdn Klhl31 Ets1 Olfm1 Slc20a2 Actn2 Rasl12 Spin4 Etv1 Lelp1 Naa30 Ap3s2 Gata4 Nfyc Rab34 Ankrd12 Creg2 Epha8
Slc30a7 Adgrf5 Tmem92 Paip2b Igfbpl1 Slc1a2 Elovl2 Socs6 Mbl2 Magt1 St6gal2 Ints6l Alg10 Dok6 Pld5 Itih5 Spart Pcdh20 Uba5 Klf15 Sfmbt2 Hycc2 Gspt1 ZNF674 Dmd
Tigd2 Slc4a10 Slitrk2 Selenop Appbp2 Gprin3 Rfx5 Gpcpd1 Bend4 Lin28a Ncoa7 Ebf1 Gypa Spice1 Ercc6l Slc25a40 Mapk4 Cd3e Esco1 Kif20b Clcc1 Serp1 Ano8 Kcna1 Agpat5
Steap2 Rchy1 Rd3 Syncrip Ct55 Add2 Mmp16 Pcdha9 Insr Morf4l2 Zfp281 Eif2s2 Phf14 Grin3a Pde4d Pgr Sytl4 Ube2k Slc39a8 Coq9 Tsku Tmem132c Plekha2 Enox2 Lasp1
Serbp1 Twf1 Sgcb Pank3 Zyg11b Ca2 Ints2 C8ORF34 Dpy19l1 Sh3kbp1 Syt14 Creb3l2 Gpbp1 Tmprss13 Dennd2c Fry Metrnl Otud7b Adam18 Slc7a14 Gk5 ZNF469 Max Adrb1 Phc3
Abhd13 Rcor2 Plg Tpm3 Unk Wnk2 Sdhaf3 Hoxc10 Kcnj15 Zdbf2 Fgfr3 Bloc1s6 Lurap1l Sim1 Hephl1 Tex15 Tnfrsf21 Kif5c Aldh7a1 Tnfsf15 C3ORF70 Heca Hdc Rasl10a Dnajb2 Mras
Zscan30 CXORF40A Anxa4 Qrsl1 Slc17a6 Fundc2 Epx Ect2 Srek1 Pten Myo19 Cep170 Szrd1 RSPH3 Wdfy1 Dthd1 Rgma Frat1 Ormdl2 F13a1 Ubxn4 Cpm Ywhah Ric3 Vapa
Ube2d2a Rnf180 Grem1 Pcdha6 C10ORF55 Zfyve21 Slc22a3 Onecut2 Irgq Nsf Tshz2 Adgrb3 Tmpo Rbm25 Abcd3 Spp1 Zc3hav1 Shank2 Epha4 Adgrf3 Gde1 Eef1a1 Ano5 Nsd2 SLCO1B3
Dnaja2 Txlna Mllt11 Bmpr2 Fancd2os Pik3r1 Lpp Met Itk Irf4 Pcdhac1 Mrpl49 Gigyf1 ZNF397 Gm13377 Gdi2 Stk38 Pdik1l Castor1 Sgip1 Magi3 Arpp19 Larp7 Mettl9 Wsb2
Morf4l1 Gng2 C10ORF10 Pik3c2a Chrm5 Pgrmc2 Zmiz1 Raver2 Ebag9 Grk3 Satb2 Gstm3 Cxcl9 Il22ra2 Hemk1 Cdh1 CT45A5 U2surp Fst Plpp5 Cyp7b1 Neurog2 C12ORF74 Tmem215 Csde1
Marchf9 Gabrg2 C15ORF38-AP3S2 Odc1 Dock5 Lrig1 Adprh Rgs6 Mapk6 Zmpste24 SSX5 Donson Nutf2 Cisd2 Trpc3 Cck Adra2a Taok1 Hoxc13 Rad51b Krr1 Mamdc2 Atg2b Aass Zswim6
E2f7 Ildr1 Areg Pdlim5 Dnah11 Abi1 Gsdme Klhl24 Dpp10 Bmx Pard3b Eif4e3 Pds5b Als2cl Ttc9 Papolb Fabp5 Map1b Hand1 Epb41l4b Cand1 Cpt1a Il7 Senp5 Adcy2
Evi2a Ctla4 Capstert Ctnna1 Clasp1 Srsf12 Abca5 Snap91 Vapb Adamts3 Pde7a Chi3l1 Ccng1 Slc18b1 C12ORF50 TMEM257 Tmem130 Clk4 Wdr7 Cldn16 Fasl Cdc27 Tram2 Fap Cdh6
Mr1 Higd1a Rap2a Rimkla Kcnt2 Ift43 C6ORF120 Smad5 Actc1 Prkaa1 Tgfbr1 MAGEC1 Epg5 Akap7 STON1-GTF2A1L Wdr37 Pde11a Nox3 Phf11 Edn1 Abca13 Smad7 Dido1 Bcl11a Hprt1
Dtna St18 Tfdp2 Igsf10 Crem Cilp Lmo2 Ube4a Sema3e Kcns2 Socs4 Pcdha5 Lpcat1 ZNF275 Cerk ZNF581 Exosc8 Arid3b Pkp1 Gria3 C5ORF47 Sox11 Neurod4 Kctd12 Pgm2
Synrg Gabra4 Mfap3 Kansl2 Mtpap Grik2 Kri1 Hapln4 Baiap2l1 Cfh Xpo4 Ern2 Cacna1b Ahrr Prima1 Stk26 Camk2g ZNF862 Ablim1 Jade2 Tmcc1 Vma21 Afg1l Cyld Tmem229a
Eif4b Clic4 Unc5c Ano2 Rarb Zfp654 Gstcd Dynlt3 Rassf8 Npy Klf12 Cadm2 Nrip1 Pgrmc1 Fchsd2 Cables1 Sel1l Glrb Cd3g Armcx1 Msantd3 Pkia Cutc Has2 Nfasc
Filip1 Slc1a3 Slc12a5 Sec23ip Nanos1 Nedd4 Shisa5 Srsf2 Calml4 SSX2 Aicda Pcdha4 Tmem182 Cep20 Naa38 Ube2ql1 Rnd2 Gab1 Dnajc3 Trak2 Nr4a2 Zmym4 Vcpip1 Ptprt Iqce
Ccnj Slc22a23 Slc18a2 Mxd1 Ntn1 Lrrtm4 Rpgrip1l Gdnf Nipa1 AQP10 Iyd Rcor3 Ciita Tmem132b Zswim7 Nos1ap Slc25a23 Kcnq3 Mtf1 Slitrk3 Hmgcr Zfp518a Pcdha7 Clcn4 Cdc14b
Zmiz2 Brwd1 Vstm4 Nelfa Layn Slc16a9 Cplx1 Rbfox3 Snx2 Samtor Gda Igsf11 MSANTD3-TMEFF1 Gpatch4 Msrb3 Prtg Cfap97 Ptgfrn Soat2 Mex3a Prss23 ZNF251 Ttll1 Brcc3 Pdk3
Gtpbp1 Pcdha8 Cptp Stx18 Pi4k2a Kif15 Brwd3 Rapgef5 Kctd8 Snx30 Sdf4 Aldoc Foxc1 Mab21l1 Ppp4r4 Crebzf Abhd2 Isx Ms4a3 Sh2b3 Bbx Fam217b Bltp3a Aff3 Nab1
Larp1b Uqcr10 H3f3a Klhl34 Anp32a Fam135b Mppe1 Vps35 Cd200 Lrp8 Mitf Wdr72 Slc25a13 Sgms2 Plp1 ST20-MTHFS Zfp655 Ppme1 Septin3 Ccn3 Dcaf4 Prkaa2 Ddah1 Sir2l1 Tanc2
Gypc Ippk Mbtd1 Hs3st4 Ankrd44 Erbin Taf7 Pstpip2 Wdr12 St8sia2 Nup210 Dmxl2 C17ORF75 Tmem170b Cep63 ZNF292 Lhfpl3 CXORF36 Kalrn Cers2 Synj2bp Fmnl3 Plcd4 Slc6a1 Septin6
Crebrf Cacna1e Tut7 B3gnt5 Cpne3 Lpin1 Arhgef15 Ccnd2 Adk Ogn Adora3 Skic8 Grm5 Desi2 Dusp4 Atp6v0d2 Ctdsp2 Cadps2 Clec12b BAGE2 Fam199x Ccdc71l Lrat Lpgat1 Golim4
C8ORF86 Casp2 Zeb2 Stim2 Dclre1c Dpysl3 Tnnt2 Zfp473 Lrrc55 Maoa Spn Oxsr1 Pate3 Grip2 Csnk1d Pcdha2 Fgf14 Pdcd6ip St3gal2 Lif Fhl2 Bcdin3d Spock3 Gmnc Rnps1
Ythdf1 Hipk2 Pm20d2 Clic5 Slco3a1 Sirt5 Hoxa3 Nlgn1 Dennd1b Gabrb3 Sox21 Lingo1 Ankrd52 Uaca Mapre1 1700024G13Rik Adgrl3 Mdga2 Asph Kctd1 Ica1l Pasd1 Abhd3 Tbc1d5 ADSS
Fbln1 Maged2 Tph2 Usp45 Rrn3 Fgf2 Col1a1 Xpnpep3 Srsf3 ZNF236 Tardbp Phf12 Cux1 Trmt1l Copg2 Pcdha3 Dach1 B3galnt1 Irs1 Opn5 Erp29 Dpp6 Rab5b Slc26a4 Rassf3
Senp7 Cnnm1 Ces5a Pcdh15 Mob1b Stx1b Ubn2 Ubr5 Rbm46 Fgfbp1 Rbm12 Cxcl12 Kcnq5 Hectd2 Kpna4 Ednrb Dcaf8 Zxda Ubap2l Strip2 Krt34 Nudt10 Foxp2 Scn3b Gpd1l
Cwc27 Ski Cul5 Ncbp2 Peli1 Zbtb47 SPATA31A6 Tk1 Mthfd2l Frem3 Hunk Hsd11b1 Ampd3 Tmem132d Sema3d Dnajb5 Slc25a25 Tmem86a Zbtb5 Gas1 Perp Rdh11 Ptp4a2 Atxn1 Il1a
Ikzf2 Dkk2 Bicd2 KRT37 Rabep1 Emilin3 Sntb2 Fnip2 Lrrc19 Rrm2b Ctps1 Mark1 Stam2 Grik3 Zbtb6 Rhobtb3 Ano4 Gcna Gosr2 Dcun1d4 Trak1 Fastkd3 Ca8 Gxylt1 Gpr12
Enkur Pnma2 Txnrd1 Ttc28 Lsm14b Diaph1 Angpt1 Plxna2 Aldh3a2 Rbms2 Mbnl3 Krtap10-10 Pnkd Vps29 Mef2c Six4 Scai Sh3tc2 Col12a1 Neurl1b Zfhx4 Rag1 Tnfaip3 Zfp354b Nnt
Sf3a1 Cdk16 POC1B-GALNT4 Tnf Gas7 Rps6ka3 Far1 Yes1 Pim1 Opcml Ranbp17 Creb1 Prkab2 Gpld1 Zcchc24 Sall3 Ptgs2 Zdhhc17 Scyl2 Ust Ankrd1 Vcam1 Strbp Pfkfb2 Cdh5
Rprm Mis18a Macc1 Ksr2 Map2 Npc1 Ptprr Stox1 Sptssa Ints6 Frmd7 Nrbf2 Mospd1 Rab8b Ube2f Dcun1d1 CT62 Enc1 Fam241a Pold2 Phldb2 Mtdh Nrk Pik3c2b Map3k2
Selenoi Rrp15 Mapk1 Lrriq3 Ush2a Calu Rab32 Mas1 Samd4 Pskh1 Cpeb4 Snx21 Rad23b Ndrg4 Scml2 Clca2 Dicer1 Aggf1 Zdhhc15 E2f3 Ncaph2 Osbpl6 Larp4b Il5ra Arhgap28
Kat6b Cers1 Ldah Fat3 Ttc23 Fut9 Cpeb2 Apool Pitpnc1 Xkr5 Pphln1 Itgb1 Maob Reep1 Hnf4g Dennd5b Crtc1 Bend7 Eif1b Cry2 Rlim Capzb Orc6 Ferry3 Dmtf1
Arhgap35 Vgll2 Arhgap6 Gsk3b KIAA1324L Dab2ip Gria2 Hcn1 Ap4e1 Cripto Rb1 Atp11c Gpr174 Uso1 C9ORF163 Kcnk6 Naa15 Fmn1 Mtch2 AU040320 Qsox2 Kl Sestd1 Slc39a11 Septin11
Unc13c Rpp14 Kras Chn2 Cdh8 ZNF133 Lsamp Vgll3 Ttpal Nxpe3 Smarca5 AW554918 Nudt19 Tusc3 Otulinl Atp2b4 Zzef1 Zfp74 Wdr43 Nfia Mlana Ets2 Tmc1 Sdcbp Irf6
Tob2 Pcdhac2 Ifi44l Phf20l1 Rnaseh2b Chd9 Purb Deup1 Pik3cg Ca1 Cdc42bpa Ss18 Caprin1 Ect2l Tmbim6 Hspb8 Hrh3 Pi15 Pcdha12 C15ORF52 Pcdha11 Nwd1 Fign Synm Rims2
Clint1 Socs5 Riox2 Eaf1 Stat1 Meioc Tacc1 Ntrk2 Map3k7cl Gpr88 Zdhhc3 C1ORF27 Arhgap5 Nudt4 Pgam5 Pak2 Cbfa2t2 Ark2c Nhlh2 Rnf115 Pigm Myl12a Lgi2 Tbx4 Marchf1
Atmin Spopl Dlx6 Gnal C7ORF31 Tnrc6b Raph1 Mib1 Sphkap Mvb12b Arhgef2 Zfpm2 Commd9 Scn8a Kmt2e Atg13 Rnf11 Hyal4 Txlnb Fam107b Mtr Sertad4 Ankrd13c Senp1 Fxyd7
Arb2a Taco1 C9ORF47 Irx5 Usp32 Crtc3 Cadps Mmp14 Pacrgl Kmt2d Ptgfr Nras Gpr135 Pbxip1 Prkcb Spdya Zfp24 Tecrl Zranb1 Irak3 Agpat3 C11ORF87 Tspan3 Cd302 Mrpl47
Vps26c Map10 Fabp7 Slc12a8 Commd6 Fam124b Mtus2 Prickle2 Lrrc4 Csn2 Chm Dusp26 Scara5 Carf Nemp2 Atg5 Crot Plxna4 Tbc1d12 Ppp2r3a Ahnak Nek7 Pip4k2c Fgf23 Rexo2
Psd3 Peli3 Cep85l Kcne1 Stmn3 Il1r1 Dusp7 Hhla1 Hal Gabrg1 Kctd21 Ppip5k2 Agps Ergic2 Btbd2 Yod1 Maf Wfs1 Atp7b Pcgf5 Tifab Zcchc14 Srgap3 Casc3 Unc79
Lzic Napb Ppp1cc Zfp36l1 Hmga2 Muc15 Thbd Prdm11 Zfyve16 Prkrip1 Fam117b C15ORF40 Tchh Zfp697 Map9 Cert1 Trib1 Gpr82 Tent4b Clpx Ryr3 Aoc3 Cep350 Sdr16c5 Dlgap1
Tdrd6 Gcnt1 Cks2 Haus6 Angpt2 Npm1 Cnot7 Zfp516 Bcar1 Sos1 Acaca Rock1 Ankib1 Casq1 Abcc9 Ly75 Tmtc3 Arf3 Adhfe1 Dusp6 Casp3 Pdgfc St8sia3 Eogt Endod1
Insm1 C8ORF44-SGK3 MRFAP1L1 Ccl2 Tmem59 Or13a1 Pip4p2 Bloc1s5 Cilk1 Kynu Gdf10 Gins3 Sbno1 Ugt8a Ackr3 Nipal4 Stk10 Fpr2 Sec24c Sim2 Atp8b1 Hmgcll1 Flvcr1 Trim59 Vash2
Wnk1 Arpc2 Marcks Nufip2 C5ORF24 Zfp106 Ddx3x Tmem127 Lrrfip1 Adamts5 Kcnn3 Flt1 Slc26a7 Ccdc190 Twsg1 Krtap26-1 Susd6 Hilpda Fgl2 Pou2f2 Ado Cldn11 Fgf7 Srpk1 Ehf
Gca Usp47 Slc16a6 Cd36 Phactr2 Ube2d3 Kbtbd7 Abca3 Cnksr3 Lmo7 Srsf1 Prdm10 Zc3h12b Mesp1 Plcl1 Minar1 Asphd2 Dmrtc2 Bcat1 Cpeb3 Rpusd1 Sema3a St6gal1 Pdss2 Wnt4
Trp53inp1 Ctsc USP6 Fgf12 Slc13a1 Ino80d Mllt3 Chl1 Cpsf6 Tmem117 Yaf2 Rhot2 Mast4 Adora1 Eif5 Hip1 Mturn Ola1 Slc30a10 D130043K22Rik Trdmt1 Card9 Kcnma1 Dok4 Fbxo33
Bmp8a Tkfc Abcg1 Lama3 Stc1 Mthfs Spag17 Abcc12 Fkbp9 Atf7 Rps6ka6 Cobl Kcnd2 Tmem26 Rnf19a Grin2a Tlr4 Cep41 Add3 Clvs1 Parva Gpr160 Mylk4 Map4k3 Tmem161b
Cox6c Plxnc1 Chrna5 Epgn Map3k3 Pcgf3 Gpr158 Actr8 Anxa3 Elf5 Hsd3b1 Inhbb Dcaf12l1 Ntm Lcp1 Edc4 Nav3 Fbxo32 Gclm C4ORF46 Atp2c1 Snrpf Acbd5 Dmxl1 Mtmr7
Myb Cenpu Flrt2 Col19a1 Hoxd10 Frs2 Csrnp3 Hook3 Sike1 Qser1 Cdr2l Nbea C3ORF58 Nus1 Mrs2 Epb41l1 Ptger2 Trmt9b Cybb Riok2 Il10 Tmtc4 Slc46a3 Rnf224 Dipk1c
Epha7 Stk4 Atrn Dusp1 Pim3 Hapln1 Clstn3 Gcsh Marchf2 Pde6b Mxra8 SI Micos10 Itgb8 Rbm11 Kcne4 Mmgt1 Dlx2 Epb41l5 Zfp661 Slc7a8 Vangl1 Sycp1 Gngt1 Pja2
Wwc2 Txndc17 Grhl2 OCM2 Bspry Fem1c Wnt10a Ppp3cb Slc7a11 AKR1B15 Bcl11b Impa2 Chml Cenpk Chst11 Atp1b4 Pcdh10 Ivns1abp CT45A6 Fam149a Fbxl16 Tll1 Sele Rpe Ptgr3
Rab3b Zbtb34 Corin Mms22l BAGE4 Pigk Capn2 Mfsd1 Dpp4 Oprk1 Kcnj10 Rps6kb1 Crebbp Kcns3 Stx7 Zmym2 Foxr2 Slc25a51 Atp1b1 Ago4 St6galnac2 Gria1 Rora Arl4a Zfp182
Kif6 Ppp6c Lnpk Ncoa1 Mmp13 Nptx1 Iqsec2 Gng4 Med9 Dcp1a Reg4 Mro Epha5 Klf5 Abi2 Pappa2 Pdk4 Cxcr2 Dsg2 Akap5 Acly Trub1 Ldlrad4 Tmem63c Pigx
Zfp507 Neto1 Zpld1 C10ORF105 Slc6a15 Pkhd1l1 Stam Nexmif Kbtbd12 Galnt4 Klkb1 Zfp28 Leprotl1 C4bp Ppm1e Rimbp2 Ubap1 Bcap29 Mpped2 Ddx5 B3galt2 Slc26a11 Kif21b Neo1 Fam120a
Lox Limch1 Pax6 C11ORF54 Slc35a4 Sdc3 Ankrd28 C6 Paqr9 Veph1 Spaca1 Cntn3 Cdh4 Desi1 C2ORF80 Arrdc4 Hoxc9 Ric1 Cluh Airim Rbpms2 Usp7 Nr3c1 Klhl4 Ahnak2
C1ORF198 Nr2f1 Cxcr5 Grm8 Cdh12 Zfp239 Spred2 Satb1 Map6d1 Creb5 Parp1 Fhip2b Dcun1d5 Pou2f1 Sgk3 Gp2 Ppp1r9a BAGE5 Pkd2 Klhl28 Sco1 Ctnnd1 Stn1 Hexim1 Spon1
Snx33 Herc3 Rgn Tent5a Mob3b Coro6 Pacsin1 Zcchc4 Adcyap1 Rft1 Plagl2 Nefl Prom2 Mims2 Prr27 Dip2b Dpyd Il1rap Rabif Sfxn5 Fam3c Ormdl3 Dio2 SLCO1B1 Pcdha1
Celf2 Mboat2 Map2k6 Kcnmb2 Ereg BAGE3 Wdfy3 Asap1 Nfat5 Mrps25 Tfcp2l1 Slmap Ddx6 Kdm5d Qki Ddx46 Dcph1 Vcan ISOC2 Dsg3 Aard Gtf2a1l Ufm1 Kbtbd11 C8a
Csmd2 Cend1 Nfix Hspa12a Fbxw7 Alpk3 Mdfic Smg1 Mbp Slc26a10 Tspyl5 Rassf2 Masp1 Lpcat2 Napg Esrrg Lrrc51 Phkb Strn Trim50 Nkain2 Synpo Pip4k2b C15ORF62 Pcdh7
Clcn3 HLA-DOA Ppp2r1b Rimklb Mxra7 Scmh1 SPATA31A3 Sh3pxd2b Tex13a Cep83 Apbb2 Zfx Nrxn1 Brd3 Setd7 Exd2 Abca1 Map4k4 Ppp1r2 Fam120c Klhl15 Zic4 Tmem54 Fyco1 Fhip1a
Atf1 Oxr1 Ahcyl1 Pcdhga11 Spcs3 Ap1s2 Pip4k2a Pdgfra KIAA1147 Epha6 Lrch1 Acadsb Gpam Msantd4 Lgsn Extl2 ADH1B Kcnd1 Fsip1 Tm9sf4 Zfp354c Tbc1d25 Nedd9 Slc35b4 Pcsk5
Macrod2 Tgfb2 Lgals8 Cyp1b1 Ap3m1 Ptar1 Cntln Ang Ammecr1 Dpysl5 Gnai3 Hnrnpa2b1 Rbm41 Sort1 Adam12 Reps2 Paqr8 Zbtb2 Ahcyl2 Kdm7a Gprc5b Ypel1 Zbtb46 Robo2 Arhgef40
Dusp21 Ppfia2 Zbtb43 Cnga1 Krt26 Wasf3 Fbn1 Nif3l1 Pus7l Ikbkb Grip1 LY75-CD302 Prrg2 Slc38a4 Megf10 Cbx5 Snx14 Ipcef1 C16ORF52 Slco4c1 Sgcd Rs1 Tcf4 C2ORF54 Trim66
Galntl5 Glcci1 Dld Pdlim1 Nav1 Runx1t1 Top2a Wipi1 Edem1 Cd81 Kitl Tmtc2 Commd8 Jade1 Ptbp3 Tmod2 Spry1 Snrk Syndig1 Rybp Ormdl1 Cflar Lrrn1 Gpr161 Enpp6
Naif1 Ubl3 Atp10b Disc1 Gucy1a1 Serpind1 Cfhr1 Cyb5r1 Qtrt2 Ndnf Rbm33 C18ORF54 Lypd6 Fam124a Mbd6 Lratd1 Homer1 Clcn6 Cnot6l Lgi1 Htt Caln1 Mrtfa Dhfr Jph1
Tnks Syt15 Rims1 Nt5dc1 Dcp2 Relt Zbtb42 Nek9 Ocm Ghitm Rgs7bp ZNF449 Zdhhc9 Tbc1d21 Plekha5 Shroom4 Rhobtb2 Fam91a1 Mcts1 Il33 Itprid1 Lrch2 Cav2 Exoc2 Sos2
Nkain4 Acsm5 Nufip1 Cacna1c Slc30a8 Zranb2 Zscan22 Ncbp1 Slc6a3 Mstn Atxn7l1 Aida Pdzrn3 Ttc39c Col3a1 Lztfl1 Wipf3 Aadacl3 Ermn Sla2 Akap13 Cdc42 Dync1li2 Vps13a Celf1
ZNF853 Eml5 Atp8b3 Smc6 Marchf5 Zfp322a Usp46 Tab3 Cpox Exoc8 Samd9l Tax1bp1 Tmod1 Zfp821 Cdk14 Rbms3 Vav2 Spin1 Sar1a Trps1 Sfrp1 Irs2 Pcdha10 Nipal3 Prlr
Tbc1d23 Ank3 Abcd2 Kmo Cntn4 Boll Tmem71 Ppara Dhx57 Cldn18 Dlk2 Plcxd3 Ext1 Cse1l Camsap2 C2ORF72 Fgd1 Ncr1 Ube2d1 Zfp512b Gad2 Arhgap31 Nt5c3b C20ORF194 Arl6ip1
Lmo3 Thbs1 Camk2b Mfsd6 Lrrtm3 Pdpk1 Cybrd1 Aff1 Nr2c1 Aff2 Tet2 Cdk6 Npat St6galnac1 Btbd3 Lpar1 Srebf1 Add1 Ppargc1a Agl Map3k13 Bbs7 Kcnj2 Gadl1 Eri1 Tex22
Zc3h12c Tsc22d2 KIAA1755 Tmcc3 Trim44 Twist1 Krt77 Eif2b1 Atrnl1 Hivep2 Pag1 Pappa Frzb Mapk15 Opa3 Hipk1 ZNF831 Serinc5 D630045J12Rik Tub Lrif1 Cdh2 Pter Samd12 Atp11b Tgfbr3
Mettl21c Gabrp Atp11a Nudcd3 Slc38a1 Chic1 Txk Coil Cdyl2 Nudt11 Evi5 Fbxo42 Zc3h6 Dcaf10 Fam76b Pebp4 Kpna3 Mmp2 Slc2a13 Dlgap4 Pdgfd Cntnap2 Myocd Tfb1m Wipf1
Dlgap2 Mcf2 Zc3h12d Mcm8 Ncoa3 Pls1 Prps1 Gid4 Nlrp1a Camta1 Tubb1 Nalf2 Frmpd4 Tspyl1 Tmem236 Gpx8 Slc24a2 Kcnab1 Plekha8 C1QTNF8 Rcbtb1 Tnfsf18 Zfp367 Cntnap1

Set: mmu-miR-33
